NANOG-18347094-MESC-mouse
Mus musculus (genes given as human orthologs), Harmonizome dataset ChEA Transcription Factor Binding Site Profiles

Study: PMID:18347094
Set type: transcription factor binding site profile
Association: gene-transcription factor binding site profile associations from low-throughput or high-throughput transcription factor functional studies
Measurement: association by data aggregation

Genes (1822):
AASDHPPT, ABCC4, ABCD4, ABCE1, ABHD11, ABHD2, ABL1, ABLIM1, ACAA1, ACAP1, ACKR3, ACKR4, ACOT1, ACP6, ACTC1, ACTN1, ACTN4, ACTR3B, ACTRT2, ACVR1, ACVR2A, ADAM17, ADAM19, ADAMTS6, ADAP1,
ADCY5, ADGRA2, ADGRE5, ADGRG5, ADIPOR2, ADK, ADNP, ADORA2B, ADRB3, AEBP2, AGBL4, AGER, AGFG1, AGO1, AGPAT1, AGPAT5, AGTRAP, AHCY, AKAP1, AKAP19, AKTIP, ALDH2, ALG13, ALG14, ALPL,
AMACR, AMD1, AMD1P2, AMDHD2, AMOT, AMOTL2, AMZ2, ANAPC10, ANK3, ANKLE2, ANKRD10, ANKRD35, ANKRD52, ANKRD54, ANKRD55, ANKRD6, ANP32A, ANXA6, AP2A1, AP2B1, APBA1, APBA2, APC, APOA2, APOBEC1,
AQP11, ARCN1, ARFGEF3, ARHGAP17, ARHGAP21, ARHGAP28, ARHGAP4, ARHGAP8, ARID5B, ARK2N, ARL14EPL, ARL15, ARL6IP5, ARMC10, ARMC12, ARMCX1, ARMCX5, ARNT, ARRDC5, ARSA, ASB6, ASF1B, ASIC4, ASNS, ASXL1,
ATAT1, ATCAY, ATF6B, ATG10, ATG101, ATN1, ATP10D, ATP11B, ATP1A1, ATP2A2, ATP5MC2, ATP5MF, ATP5MG, ATP6V0A2, ATP6V1A, ATP6V1F, ATP8A1, ATXN2, ATXN7L1, AURKA, AXIN2, B3GALT4, B3GNT1, B3GNT4, B4GALT1,
BACH1, BAHCC1, BAHD1, BAIAP2, BAIAP2L1, BARHL2, BASP1, BCAR3, BCAS3, BCAT1, BCL11A, BCL2L14, BCL6, BCL9L, BCO2, BDNF, BET1, BHLHE40, BICRA, BLNK, BMI1, BMP4, BNIP1, BOD1, BPHL,
BRCA1, BRMS1, BRPF3, BRWD1, BTBD3, BTN2A2, BUB1, C17orf67, C19orf44, C19orf53, C1QTNF9, C21orf91, C22orf15, C2CD5, C5orf15, C9orf152, C9orf50, CA11, CA14, CACHD1, CACNA2D1, CADM1, CADM3, CALCA, CALCB,
CALD1, CALM1, CALR3, CALU, CAMK2B, CAMK2N1, CAMKMT, CAPNS1, CAPRIN1, CAPZA2, CAPZB, CASP3, CASP6, CASQ2, CAST, CASZ1, CBX1, CBX3, CBX5, CBX7, CCDC102A, CCDC12, CCDC158, CCDC160, CCDC187,
CCDC33, CCDC38, CCDC47, CCDC60, CCDC85A, CCHCR1, CCKAR, CCN2, CCNB3, CCND2, CCND3, CCNE1, CCNI, CCNL2, CCT8, CD200R1, CD24, CD300LD, CD38, CD4, CD40LG, CD47, CD68, CD86, CD8B,
CDC42EP3, CDC42EP4, CDCA2, CDCA3, CDCA7, CDH1, CDH3, CDH8, CDHR1, CDIN1, CDK12, CDK14, CDKL3, CDKN1A, CDKN1B, CDS1, CDSN, CDX1, CDX4, CDYL, CEMIP2, CENPA, CENPI, CENPN, CEP112,
CEP120, CEP152, CEP70, CERKL, CFAP206, CFP, CHCHD10, CHCHD3, CHD2, CHD7, CHEK2, CHLSN, CHML, CHMP3, CHMP5, CHPT1, CHRNA4, CHST10, CHST15, CHST8, CIART, CIC, CIDEA, CIPC, CITED2,
CITED4, CKAP2L, CKS1B, CKS2, CLCN3, CLDN14, CLDN3, CLDN4, CLK4, CLMB, CLN6, CLRN1, CLTC, CMAS, CMC2, CMKLR2, CNGA1, CNGA3, CNN3, CNOT10, CNOT11, CNST, CNTF, CNTNAP1, CNTNAP3,
COBL, COL18A1, COMMD3, COMMD7, COQ10A, COQ2, CORO6, COX11, COX6B2, COX7B, CPA2, CPED1, CPSF4L, CREB5, CRIPTO, CRISPLD1, CRMP1, CRTAC1, CRYGD, CRYZL1, CSE1L, CSNK1A1, CSNK1E, CSPP1, CSRNP1,
CST3, CSTF1, CTDSP2, CWC15, CXXC4, CXXC5, CYCS, CYP4F3, CYSLTR1, DAB2IP, DACT1, DACT2, DAG1, DALRD3, DAZAP1, DBF4, DBP, DCC, DCP1B, DCTN4, DCUN1D3, DDAH1, DDC, DDHD1, DDIT3,
DDIT4, DDIT4L, DDR1, DDX17, DDX39B, DDX42, DEDD, DEFB1, DELE1, DENND2C, DERL3, DET1, DGKB, DGKE, DGKQ, DHRS3, DHX32, DHX9, DIDO1, DIPK1C, DIPK2A, DKK1, DLGAP1, DLGAP2, DLGAP3,
DLL1, DLL4, DMD, DMKN, DMTN, DMXL1, DNAAF3, DNAH5, DNAH8, DNAI7, DNAJC6, DND1, DNMBP, DNMT3A, DNMT3B, DOC2B, DOCK5, DOK1, DPP6, DPPA2, DPPA3, DPPA4, DPPA5, DPYSL3, DPYSL4,
DRC5, DRC8, DST, DUS3L, DUSP1, DUSP12, DUSP19, DUSP4, DUSP6, DYNLT2, DYRK3, DZIP1, E2F6, EBF3, ECHDC2, ECT2, EDN1, EEFSEC, EGF, EGLN3, EHD4, EHF, EIF1, EIF2AK3, EIF4A1,
EIF4A2, EIF4B, EIF4G3, EIF5A, ELAVL2, ELAVL4, ELL3, ELMO1, ELMOD3, ELOC, ELOVL6, EMB, EMC10, EMC8, EML4, ENAH, ENO1, ENO4, ENOPH1, ENOX1, ENPP2, ENPP3, ENTREP3, EPB41, EPB41L2,
EPB41L3, EPB41L4A, EPC1, EPC2, EPCAM, EPHA1, EPHA3, EPHB4, EPHX2, EPN2, EPOP, EPS15, ERAS, ESRRB, ETFBKMT, ETFRF1, ETV1, ETV4, ETV5, EVC2, EVX1, EXOSC5, EXT1, EYA1, EZH2,
EZR, F11, F2RL1, FAHD1, FAM120C, FAM131A, FAM135B, FAM162A, FAM221A, FAM234B, FAM3C, FAM91A1, FANCC, FASN, FBLIM1, FBP2, FBXL13, FBXO15, FBXO27, FBXO36, FCGR1A, FCHO2, FERMT1, FEZ2, FGD4,
FGF1, FGF10, FGF21, FGF5, FGFBP1, FGFR1, FGFR2, FGGY, FHIP2A, FHIT, FIGNL1, FKBPL, FLAD1, FLCN, FLI1, FLRT3, FLYWCH2, FMN1, FNBP4, FNDC11, FNDC7, FOXA2, FOXB1, FOXD4, FOXH1,
FOXN4, FOXP1, FRAT2, FRS2, FRYL, FSCN1, FSTL1, FTL, FUBP3, FUT2BP, FUT9, FYRD1, FZD10, FZD2, FZD8, G2E3, G3BP1, G6PC2, GABRP, GAD2, GADD45G, GALNT1, GALR2, GAMT, GATA3,
GATAD2B, GBE1, GBX2, GCLM, GDF3, GEMIN7, GID8, GIGYF2, GIMAP4, GIP, GJA1, GJB3, GJB5, GJC1, GLCCI1, GLOD5, GLRA2, GLUD1, GLUL, GMEB1, GNA13, GNA14, GNAT1, GNPNAT1, GNRH1,
GOLPH3, GPA33, GPC4, GPC6, GPD1L, GPR108, GPR153, GPR19, GPR21, GPR50, GPR6, GPR83, GPR87, GPRASP1, GPRC5A, GPX4, GRAMD1A, GRAMD2B, GRAP2, GRB2, GRHL3, GRIA3, GRIK3, GRK3, GRM4,
GRM8, GRSF1, GRTP1, GSC, GSDME, GSE1, GSK3A, GSTA2, GSTA4, GSX1, GSX2, GTF2H5, GTF2IRD2, GUCA2A, H1-5, H2AC11, H2AC4, H2AX, H2AZ1, H2BC15, H2BC17, H2BC3, H2BC6, H2BP2, H3C11,
H3C2, H3C3, H4C11, H4C12, H4C14, H4C8, HAGH, HARBI1, HAS3, HAUS2, HAX1, HBS1L, HCK, HDAC7, HDIP1, HDLBP, HEG1, HELZ, HES3, HESX1, HEXA, HEXB, HEXD, HEXIM1, HHIP,
HIBADH, HIC2, HILPDA, HINFP, HIP1, HK1, HK2, HK3, HLF, HMCES, HMG20A, HMGCR, HMGXB3, HMGXB4, HMMR, HNMT, HNRNPA1, HNRNPA2B1, HNRNPDL, HNRNPL, HOOK2, HOPX, HORMAD2, HOXA10, HOXA11,
HOXA7, HOXA9, HOXB1, HOXB13, HOXB2, HOXB4, HOXB6, HOXC12, HOXD11, HOXD12, HOXD3, HOXD4, HPS4, HROB, HS3ST3B1, HS6ST1, HS6ST2, HSCB, HSD17B11, HSH2D, HSP90AA1, HSP90AB1, HSPA1B, HSPA1L, HSPA9,
HSPB1, HSPBAP1, HTR1B, HUWE1, HVCN1, HYAL1, HYAL3, ICMT, ID1, IDUA, IER5L, IFITM1, IFITM2, IFITM5, IFT70A, IGF1, IGF2, IGF2BP2, IGF2BP3, IGFBP2, IGSF1, IKZF1, IL17RD, IL20RA, IL2RG,
IL6ST, IMPA2, ING1, INO80, INPPL1, INTS2, INVS, IQCK, IREB2, IRF2BPL, IRX2, IRX4, IST1, ITGA1, ITGA9, ITGAV, ITGB1BP1, ITGB3, ITGB5, ITGB6, ITGB8, ITPK1, IZUMO1, JADE1, JAG1,
JAKMIP1, JAM2, JAML, JARID2, KANK4, KAT2A, KAT2B, KAT7, KATNB1, KBTBD3, KBTBD8, KCMF1, KCNC4, KCNG3, KCNH7, KCNIP2, KCNIP4, KCNJ16, KCNJ8, KCNMB2, KCNN2, KCTD15, KCTD3, KCTD9, KDELR3,
KDM2B, KDM3A, KDM3B, KDM4A, KDM4B, KDM4D, KDM8, KHDC3L, KHDRBS1, KHSRP, KIAA0753, KIF11, KIF18A, KIF21A, KIF23, KIF3A, KIF5A, KIFC3, KIRREL2, KIT, KLF12, KLF2, KLF3, KLF9, KLHDC7A,
KLHL2, KLHL21, KLHL26, KLHL32, KLHL34, KLHL5, KMT2C, KMT5C, KNCN, KPNB1, KRT1, KRT12, KRT8, KRTAP13-1, KRTDAP, KSR1, L1TD1, L3MBTL2, LAMA1, LAMA5, LAMC3, LARP7, LARS1, LATS2, LBX2,
LCA5L, LCOR, LDB1, LDHB, LEF1, LEFTY1, LEFTY2, LEKR1, LENG8, LETMD1, LGR4, LHX1, LIMA1, LIMCH1, LIN28A, LIPH, LLGL2, LMBRD2, LMO3, LNPEP, LNX1, LOC100652824, LONRF1, LONRF2, LOXL3,
LOXL4, LPAR4, LPAR6, LPP, LRCH4, LRIG3, LRPAP1, LRR1, LRRC15, LRRC18, LRRC2, LRRC23, LRRC28, LRRC34, LRRC57, LRRIQ4, LRRN2, LRRTM3, LURAP1L, LUZP1, LY96, LYG1, LYRM1, LYRM9, LYSMD3,
M1AP, MACO1, MACROH2A2, MAD1L1, MAFA, MAGED1, MAGI1, MAGT1, MAK16, MAML1, MAP10, MAP3K3, MAP3K7, MAP3K8, MAP4K3, MAP4K4, MAP7, MAPK4, MAPKAP1, MAPKBP1, MAS1, MASP2, MAT2B, MAVS, MAX,
MB21D2, MBD6, MBLAC2, MBP, MBTPS1, MBTPS2, MCAM, MCF2, MCF2L, MCL1, MCRS1, MCTP2, MCTS1, MCUB, MDK, MED12, MEF2B, MEF2D, MEGF9, MEIS1, MEMO1, MEOX2, MEP1A, MESD, METTL15,
METTL6, METTL9, MFSD6, MGAT3, MGAT4A, MGAT4C, MID1IP1, MIDN, MIX23, MKNK1, MKRN1, MLH3, MLLT1, MLLT10, MLLT6, MLST8, MLX, MLXIP, MMACHC, MMGT1, MMP11, MMP25, MN1, MNX1, MOB4,
MOBP, MOCOS, MORF4L2, MOV10, MPEG1, MPP2, MPP7, MRAS, MREG, MRFAP1, MRI1, MRM2, MRPS18B, MRTFA, MS4A10, MSGN1, MSH6, MSI2, MSLN, MSMB, MSX2, MTCL3, MTHFD1, MTHFR, MTRF1L,
MTSS1, MTUS1, MTUS2, MUC1, MXRA7, MYBL2, MYC, MYCN, MYD88, MYH9, MYL12A, MYO3B, MYO5A, MYO7A, MZF1, N4BP2, N4BP3, NAA10, NAA50, NAA80, NAB2, NAGK, NANOG, NAPRT, NAT8,
NAT9, NAV2, NBR1, NCAM1, NCAPH, NCF1, NCF2, NCOA4, NCOR2, NDC1, NDRG4, NDST1, NDUFAF3, NEFL, NEIL1, NEK9, NEUROD1, NEUROG1, NEUROG2, NFAM1, NFATC3, NFE2L1, NFE2L2, NFIB, NFKBIA,
NFKBIL1, NFKBIZ, NHSL1, NHSL3, NIBAN1, NID2, NIPAL1, NIT2, NKAIN4, NKIRAS2, NKX1-2, NKX2-2, NKX2-8, NKX3-2, NKX6-1, NLGN2, NLGN3, NOCT, NODAL, NOLC1, NOP56, NOTCH1, NOTCH4, NPEPPS, NPTX2,
NPY, NQO1, NR0B1, NR2C2AP, NR2E1, NR6A1, NRAS, NRF1, NRIP1, NRSN1, NRTN, NSF, NTMT1, NTN1, NTRK2, NUCKS1, NUDT1, NUP153, NUP35, NXPH3, NYAP1, OCIAD2, OGA, OGFOD3, OGT,
OLFML2A, OLIG2, OLIG3, OLR1, ONECUT1, OPALIN, OPN3, OR2L2, OR4K2, OR51G2, OR52M1, OS9, OSBPL1A, OSBPL3, OSBPL6, OSTF1, OTOP1, OTUD7A, OTUD7B, OTX1, OTX2, P2RX3, P4HA3, PAK4, PALLD,
PALM2AKAP2, PARP1, PATZ1, PAX6, PAX7, PAX9, PCCB, PCDH8, PCDHGA11, PCDHGA9, PCDHGB5, PCDHGB7, PCDHGC3, PCGF1, PDCD7, PDE1A, PDE4DIP, PDE7A, PDE8A, PDE8B, PDGFA, PDGFC, PDGFRA, PDGFRL, PDHA1,
PDHB, PDK1, PDLIM1, PDLIM4, PDPK1, PDPN, PDZK1, PEAK1, PECAM1, PEF1, PEG10, PELP1, PEX12, PEX14, PFKP, PGA5, PGAP6, PGGHG, PGM3, PHACTR1, PHC1, PHF10, PHF12, PHF13, PHF8,
PHIP, PHTF2, PIANP, PIGG, PIK3CD, PIK3R1, PIM1, PIPOX, PIRT, PITPNC1, PITPNM3, PKD2, PKDCC, PKIA, PKM, PKMYT1, PLA2G4E, PLCG2, PLD4, PLEKHA1, PLEKHA2, PLEKHA7, PLEKHG1, PLEKHG3, PLEKHH3,
PLIN3, PLLP, PLPP3, PLSCR1, PLTP, POGLUT3, POLR1H, POLR2A, POLR2M, POR, PORCN, POU2F3, POU5F1, POU6F2, PPEF2, PPHLN1, PPM1B, PPM1K, PPP1R10, PPP1R11, PPP1R15B, PPP1R16A, PPP1R1A, PPP1R35, PPP1R3B,
PPP1R9B, PPP2R1A, PPP2R2B, PPP6R3, PPT1, PRDM14, PREPL, PRIMPOL, PRKAB1, PRKAR2A, PRMT8, PRPS1, PRR11, PRR13, PRRC2A, PRRC2B, PRRG4, PRRX2, PRSS30P, PRSS50, PRSS8, PSD3, PSMB1, PTCH1, PTEN,
PTF1A, PTGFRN, PTGS1, PTH1R, PTK7, PTPN13, PTPN2, PTPRO, PTPRT, PTPRZ1, PURA, PVR, RAB11B, RAB11FIP2, RAB20, RAB2B, RAB38, RAB3IP, RAB5A, RABGAP1L, RAC2, RADIL, RAF1, RAI14, RALBP1,
RANBP2, RAP1B, RAPGEF2, RAPGEF3, RAPGEF5, RAPGEFL1, RARG, RASAL2, RASGRP1, RASIP1, RASL11B, RASSF3, RAVER1, RAX, RBBP5, RBBP7, RBFOX2, RBM14, RBM15, RBPJ, RCAN1, RCAN3, RCC1L, RCN1, RDX,
REEP3, REG3G, RELL1, REP15, RERG, REST, RETSAT, RFC5, RFFL, RFX1, RFX2, RFX4, RGMA, RGMB, RGS12, RGS16, RHBDD2, RHD, RHOB, RHOF, RHPN2, RIC8B, RIF1, RIGI, RIMOC1,
RIPK4, RIPPLY1, RLIM, RMND5A, RMND5B, RNASE12, RNASEH2B, RNF125, RNF13, RNF151, RNF220, RNF26, RNF32, RNF5, ROBO1, ROBO2, ROR1, RPA2, RPA3, RPAP1, RPIA, RPL10, RPL13, RPL21, RPP25,
RPRD2, RPRM, RPS10, RPS18, RPS19, RPS2, RPS21, RPS23, RPS29, RPS6KA2, RPS6KA3, RRAGD, RTP4, RUNX1T1, RYBP, S100A1, S100A11, S100A13, S1PR2, SAA4, SACS, SALL1, SALL4, SAMM50, SAMTOR,
SAPCD1, SARS1, SASH1, SATB1, SAXO6, SBK1, SCAF4, SCAMP3, SCARB2, SCD5, SCGB3A1, SCGN, SCHIP1, SCN1A, SCN3A, SCRT1, SCTR, SCYL2, SDHB, SEC16A, SEC61G, SECISBP2, SEL1L3, SELENOV, SEMA3D,
SEMA4B, SEMA5B, SEMA6C, SEPSECS, SERAC1, SERBP1, SERF2, SERPINB1, SESN2, SESN3, SET, SEZ6, SFRP1, SFRP5, SFTPD, SGK1, SGMS1, SGO1, SH3BP1, SH3BP4, SH3KBP1, SH3RF1, SHC1, SHC4, SHF,
SHISA2, SHLD2, SHROOM3, SIGLEC8, SINHCAF, SIRPA, SKA2, SKAP2, SKIDA1, SLC12A2, SLC12A4, SLC12A6, SLC12A8, SLC12A9, SLC13A2, SLC14A2, SLC15A1, SLC15A4, SLC16A2, SLC16A6, SLC17A9, SLC1A1, SLC25A36, SLC25A40, SLC25A53,
SLC27A2, SLC27A3, SLC29A1, SLC30A3, SLC35F2, SLC37A1, SLC38A1, SLC38A12, SLC38A4, SLC39A10, SLC39A14, SLC43A1, SLC44A3, SLC44A4, SLC45A4, SLC5A1, SLC5A11, SLC6A1, SLC6A15, SLC6A7, SLC7A3, SLC7A7, SLC7A8, SLC7A9, SLC9A2,
SLC9A9, SLCO2A1, SLCO5A1, SLIT2, SLMAP, SMAD6, SMAD7, SMAP2, SMARCA2, SMCR8, SMG5, SMG7, SMPD1, SMS, SNAI1, SNAI3, SNAP23, SNRPN, SNURF, SNW1, SNX10, SNX11, SNX13, SOCS2, SOCS3,
SORBS1, SOX2, SOX6, SP1, SP2, SP3, SP8, SPACA5, SPAG7, SPAG9, SPARC, SPARCL1, SPATS1, SPC24, SPECC1L, SPIC, SPIN1, SPIRE1, SPIRE2, SPNS1, SPOCK3, SPP1, SPPL3, SPRED1, SPRED2,
SPRY1, SPRY2, SPRY4, SPSB2, SPTLC2, SRC, SRGAP3, SRMS, SRP68, SRSF1, SSBP3, ST8SIA1, STAC2, STARD13, STARD4, STAT3, STAT4, STIL, STK35, STK38L, STK39, STK40, STMN1, STMN2, STMN3,
STOX2, STRA6, STX1A, STXBP4, STYXL2, SUDS3, SULF2, SUMO3, SUN1, SUSD6, SWT1, SYNCRIP, SYNE2, SYNJ2, SYNM, SYPL2, TAAR2, TAC4, TAF1, TAF4, TAF8, TAGLN3, TAPBP, TAPT1, TARS2,
TATDN2, TBC1D1, TBC1D13, TBC1D8B, TBC1D9, TBL1XR1, TBP, TBX3, TBX4, TCEA1, TCEA3, TCEAL8, TCEAL9, TCF25, TCF3, TCF7, TCF7L2, TCIM, TCL1A, TCP11X2, TDH, TDRD3, TDRKH, TECPR1, TECTA,
TEFM, TENM4, TENT2, TESK2, TEX2, TEX264, TEX36, TFAP2A, TFAP2C, TFCP2L1, TFE3, TFPI, TGFA, TGFBR3, TGIF1, TGM2, THAP2, THBS2, THOC7, THRA, THUMPD3, TIGD2, TIGD5, TIMD4, TIMP4,
TIPARP, TJP2, TKTL2, TLE3, TLE4, TLE6, TLNRD1, TLR3, TLX2, TM2D2, TMC6, TMC8, TMED1, TMEFF1, TMEM106A, TMEM108, TMEM123, TMEM125, TMEM132D, TMEM140, TMEM144, TMEM150A, TMEM154, TMEM167B, TMEM168,
TMEM232, TMEM256, TMEM52B, TMEM60, TMEM79, TMEM87B, TMEM97, TMOD3, TMPRSS11A, TMSB10, TMSB4X, TMUB2, TNFAIP8, TNFRSF19, TNFRSF1B, TNFSF9, TNIP1, TNIP3, TNK1, TNK2, TNRC18, TNRC6B, TNRC6C, TNS3, TOMM40L,
TOMM7, TOP3A, TP53, TP53BP1, TP53INP2, TPD52, TPM3, TPM4, TPTE2, TRAF4, TRAF7, TRAPPC11, TRAPPC8, TRERF1, TRH, TRIB2, TRIL, TRIM2, TRIM25, TRIM36, TRIM45, TRIM71, TRIM8, TRIP10, TRIP12,
TRIT1, TRMT1, TRMT10A, TRMT1L, TRPM1, TSC22D4, TSHZ2, TSHZ3, TSLIG3A, TSPAN15, TSPAN9, TTC23, TTC39B, TTN, TTYH1, TUBB2B, TUBB3, TVP23B, TWSG1, TXNDC17, TYK2, TYRO3, UBA3, UBALD2, UBAP2,
UBB, UBE2B, UBE2D2, UBE2K, UBE2V2, UBE2Z, UBL3, UBL7, UBR5, UCHL1, UFM1, UHRF1, UHRF2, ULK1, UNCX, UPP1, UPP2, UPRT, URM1, USP1, USP10, USP11, USP12, USP28, USP39,
USP43, USP48, USP49, USP5, UTF1, UTRN, UTS2R, VANGL1, VARS2, VAV3, VCAN, VDAC1, VEGFC, VGF, VGLL4, VIM, VIT, VPREB3, VPS52, VRTN, VTA1, VWF, WAC, WASL, WDR47,
WDR5, WDR55, WDR82, WEE1, WNT3, WNT8A, WRAP53, WSB2, XIRP2, XRN2, YARS2, YBX1, YIPF5, YPEL5, YWHAG, YWHAQ, YY2, ZBTB16, ZBTB22, ZBTB34, ZBTB45, ZBTB7A, ZC3H12A, ZC3HAV1, ZCCHC13,
ZCCHC7, ZCCHC8, ZCRB1, ZDHHC14, ZEB1, ZFAND2A, ZFAND5, ZFC3H1, ZFP1, ZFP36L1, ZFP42, ZFP57, ZFPM1, ZFR, ZFR2, ZIC2, ZIC5, ZKSCAN5, ZMYND8, ZNF106, ZNF143, ZNF148, ZNF169, ZNF182, ZNF205,
ZNF212, ZNF219, ZNF280C, ZNF280D, ZNF296, ZNF317, ZNF385A, ZNF394, ZNF397, ZNF428, ZNF436, ZNF444, ZNF496, ZNF526, ZNF536, ZNF608, ZNF687, ZNF704, ZNHIT3, ZSCAN10, ZSWIM1, ZW10
